glycosphingolipid catabolic process
Homo sapiens, Harmonizome dataset GO Biological Process Annotations

The chemical reactions and pathways resulting in the breakdown of glycosphingolipid, a compound with residues of sphingoid and at least one monosaccharide. (Gene Ontology, GO_0046479)

Link: http://amigo.geneontology.org/amigo/term/GO:0046479
Set type: biological process
Association: gene-biological process associations from curated gene annotations
Measurement: association by literature curation

Genes (11):
GALC, GBA1, GBA2, GBA3, GLA, GM2A, HEXB, NAGA, NEU2, NEU3, NEU4
